microRNA set: GO0051402 neuron apoptotic process
Species: Rattus norvegicus
Database: miEAA, miRWalk GO mature

microRNAs (9):
- rno-miR-30c-5p
- rno-miR-30b-5p
- rno-miR-30a-5p
- rno-miR-30d-5p
- rno-miR-16-5p
- rno-miR-15b-5p
- rno-miR-145-5p
- rno-miR-30e-5p
- rno-miR-1-3p
